# Zinc finger, CW-type

Organism: Homo sapiens
Source: Harmonizome dataset InterPro Predicted Protein Domain Annotations
Set type: protein domain
Association: protein-protein domain associations by sequence similarity to domain signatures
Measurement: association by computational motif search

Genes (7):
- KDM1B (lysine demethylase 1B)
- MORC1 (MORC family CW-type zinc finger 1)
- MORC2 (MORC family CW-type zinc finger 2)
- MORC3 (MORC family CW-type zinc finger 3)
- MORC4 (MORC family CW-type zinc finger 4)
- ZCWPW1 (zinc finger CW-type and PWWP domain containing 1)
- ZCWPW2 (zinc finger CW-type and PWWP domain containing 2)

Link: https://www.ebi.ac.uk/interpro/entry/IPR011124
